microRNA set: somite specification (GO:0001757)
Species: Mus musculus
Database: miEAA, GO Annotations indirect mature

microRNAs (12):
mmu-miR-124-5p, mmu-miR-34a-3p, mmu-miR-1958, mmu-miR-206-3p, mmu-miR-130b-3p, mmu-miR-721, mmu-miR-1929-5p, mmu-miR-301b-3p, mmu-miR-130a-3p, mmu-miR-26a-5p, mmu-miR-34a-5p, mmu-miR-1a-3p
